Organism: Saccharomyces cerevisiae S288C
Source: Alliance of Genome Resources disease annotations
Evidence codes: IEA electronic annotation

Associated genes (1):
- FKH1 (forkhead family transcription factor FKH1): implicated via orthology, IEA based on FOXE3 (Hsa)

Disease: cataract 34 multiple types
A cataract that has material basis in variation in the region 1p34.3-p32.2.
Identifier: DOID:0110230
Synonyms: autosomal recessive congenital cataract 3; cataract 34 multiple types with or without microcornea; CATC3; CTRCT34
Parent terms: is a cataract
